Gene list: GOBP_RAP_PROTEIN_SIGNAL_TRANSDUCTION
Species: Mus musculus
Database: MSigDB 2026.2.Mm, GO biological process
Description: Rap protein signal transduction
Exact source: GO:0032486

Members (19):
- Cbl (Cbl proto-oncogene)
- Cxcl13 (C-X-C motif chemokine ligand 13)
- Kif14 (kinesin family member 14)
- Plk2 (polo like kinase 2)
- Rap1a (Rap1a member of RAS oncogene family)
- Rap1b (RAS related protein 1b)
- Rap2a (RAS related protein 2a)
- Rap2b (RAP2B, member of RAS oncogene family)
- Rap2c (RAP2C, member of RAS oncogene family)
- Rapgef1 (Rap guanine nucleotide exchange factor (GEF) 1)
- Rapgef2 (Rap guanine nucleotide exchange factor (GEF) 2)
- Rapgef3 (Rap guanine nucleotide exchange factor (GEF) 3)
- Rapgef4 (Rap guanine nucleotide exchange factor (GEF) 4)
- Rapgef5 (Rap guanine nucleotide exchange factor (GEF) 5)
- Rapgef6 (Rap guanine nucleotide exchange factor (GEF) 6)
- Rapgefl1 (Rap guanine nucleotide exchange factor (GEF)-like 1)
- Rdx (radixin)
- Sgsm3 (small G protein signaling modulator 3)
- Timp2 (tissue inhibitor of metalloproteinase 2)
